IRIDA syndrome ORPHA:209981
Homo sapiens, Enrichr library Orphanet Augmented 2021

Set type: genes associated with a disease
Resource: http://www.orphadata.org/

Genes (101):
- ABCG8 (ATP binding cassette subfamily G member 8)
- ACOT12 (acyl-CoA thioesterase 12)
- AFM (afamin)
- AGXT2 (alanine--glyoxylate aminotransferase 2)
- AHSG (alpha 2-HS glycoprotein)
- AKR1C4 (aldo-keto reductase family 1 member C4)
- ALB (albumin)
- AMBP (alpha-1-microglobulin/bikunin precursor)
- APCS (amyloid P component, serum)
- APOA1 (apolipoprotein A1)
- APOA2 (apolipoprotein A2)
- APOA5 (apolipoprotein A5)
- APOC3 (apolipoprotein C3)
- APOH (apolipoprotein H)
- C3P1 (complement 3 precursor pseudogene)
- C8A (complement C8 alpha chain)
- C8B (complement C8 beta chain)
- C8G (complement C8 gamma chain)
- CCND2P1 (cyclin D2 pseudogene 1)
- CDHR2 (cadherin related family member 2)
- CFHR2 (complement factor H related 2)
- CFHR5 (complement factor H related 5)
- CPN1 (carboxypeptidase N subunit 1)
- CREB3L3 (cAMP responsive element binding protein 3 like 3)
- CRP (C-reactive protein)
- CYP2C8 (cytochrome P450 family 2 subfamily C member 8)
- CYP2D6 (cytochrome P450 family 2 subfamily D member 6 (gene/pseudogene))
- CYP2D7 (cytochrome P450 family 2 subfamily D member 7 (gene/pseudogene))
- DBH (dopamine beta-hydroxylase)
- ENPP7 (ectonucleotide pyrophosphatase/phosphodiesterase 7)
- F11 (coagulation factor XI)
- F13B (coagulation factor XIII B chain)
- F2 (coagulation factor II, thrombin)
- F7 (coagulation factor VII)
- F9 (coagulation factor IX)
- FABP1 (fatty acid binding protein 1)
- FETUB (fetuin B)
- FGA (fibrinogen alpha chain)
- FGB (fibrinogen beta chain)
- FGG (fibrinogen gamma chain)
- FTCD (formimidoyltransferase cyclodeaminase)
- GC (GC vitamin D binding protein)
- GCGR (glucagon receptor)
- HABP2 (hyaluronan binding protein 2)
- HAO1 (hydroxyacid oxidase 1)
- HAO2 (hydroxyacid oxidase 2)
- HGFAC (HGF activator)
- HPX (hemopexin)
- IGFALS (insulin like growth factor binding protein acid labile subunit)
- INHBC (inhibin subunit beta C)
- ITIH1 (inter-alpha-trypsin inhibitor heavy chain 1)
- ITIH2 (inter-alpha-trypsin inhibitor heavy chain 2)
- ITIH3 (inter-alpha-trypsin inhibitor heavy chain 3)
- ITIH4 (inter-alpha-trypsin inhibitor heavy chain 4)
- KNG1 (kininogen 1)
- MAT1A (methionine adenosyltransferase 1A)
- MBL2 (mannose binding lectin 2)
- MST1 (macrophage stimulating 1)
- MST1P2 (macrophage stimulating 1 pseudogene 2)
- MTND4P20 (MT-ND4 pseudogene 20)
- NPC1L1 (NPC1 like intracellular cholesterol transporter 1)
- NR0B2 (nuclear receptor subfamily 0 group B member 2)
- OIT3 (oncoprotein induced transcript 3)
- OR10J6P (olfactory receptor family 10 subfamily J member 6 pseudogene)
- ORM1 (orosomucoid 1)
- ORM2 (orosomucoid 2)
- OTC (ornithine transcarbamylase)
- PAH (phenylalanine hydroxylase)
- PGLYRP2 (peptidoglycan recognition protein 2)
- PLA2G12B (phospholipase A2 group XIIB)
- PROC (protein C, inactivator of coagulation factors Va and VIIIa)
- PRODH2 (proline dehydrogenase 2)
- PROZ (protein Z, vitamin K dependent plasma glycoprotein)
- SAA4 (serum amyloid A4, constitutive)
- SARDH (sarcosine dehydrogenase)
- SERPINA11 (serpin family A member 11)
- SERPINA4 (serpin family A member 4)
- SERPINA6 (serpin family A member 6)
- SERPINA7 (serpin family A member 7)
- SERPINC1 (serpin family C member 1)
- SERPINF2 (serpin family F member 2)
- SLC16A13 (solute carrier family 16 member 13)
- SLC17A1 (solute carrier family 17 member 1)
- SLC17A2 (solute carrier family 17 member 2)
- SLC17A3 (solute carrier family 17 member 3)
- SLC22A7 (solute carrier family 22 member 7)
- SLC25A47 (solute carrier family 25 member 47)
- SLC2A2 (solute carrier family 2 member 2)
- SLC39A5 (solute carrier family 39 member 5)
- SOAT2 (sterol O-acyltransferase 2)
- TM4SF4 (transmembrane 4 L six family member 4)
- TM4SF5 (transmembrane 4 L six family member 5)
- TMEM82 (transmembrane protein 82)
- TMPRSS6 (transmembrane serine protease 6)
- TTR (transthyretin)
- UGT2B10 (UDP glucuronosyltransferase family 2 member B10)
- UGT2B27P (UDP glucuronosyltransferase family 2 member B27, pseudogene)
- UGT2B4 (UDP glucuronosyltransferase family 2 member B4)
- UNC5CL (unc-5 family C-terminal like)
- UROC1 (urocanate hydratase 1)
- VTN (vitronectin)
